# nigra

Organism: Homo sapiens
Source: Harmonizome dataset GeneRIF Biological Term Annotations
Set type: biological term
Association: gene-biological term associations from literature-supported statements describing functions of genes
Measurement: association by literature curation

Genes (54):
- KCNJ6 (potassium inwardly rectifying channel subfamily J member 6)
- POLG (DNA polymerase gamma, catalytic subunit)
- BDNF (brain derived neurotrophic factor)
- AGT (angiotensinogen)
- HIF1A (hypoxia inducible factor 1 subunit alpha)
- LGALS3 (galectin 3)
- C1QA (complement C1q A chain)
- CXCL12 (C-X-C motif chemokine ligand 12)
- VDR (vitamin D receptor)
- RBFOX3 (RNA binding fox-1 homolog 3)
- ATP6AP2 (ATPase H+ transporting accessory protein 2)
- DRD2 (dopamine receptor D2)
- FOXO3 (forkhead box O3)
- ARF6 (ARF GTPase 6)
- GFRA1 (GDNF family receptor alpha 1)
- SELENOP (selenoprotein P)
- HERPUD1 (homocysteine inducible ER protein with ubiquitin like domain 1)
- FADD (Fas associated via death domain)
- FTL (ferritin light chain)
- LRRK2 (leucine rich repeat kinase 2)
- NFKB1 (nuclear factor kappa B subunit 1)
- GABRA1 (gamma-aminobutyric acid type A receptor subunit alpha1)
- RHEB (Ras homolog, mTORC1 binding)
- NCS1 (neuronal calcium sensor 1)
- SLC18A2 (solute carrier family 18 member A2)
- AGTR1 (angiotensin II receptor type 1)
- APOD (apolipoprotein D)
- TNFRSF1A (TNF receptor superfamily member 1A)
- PARK7 (Parkinsonism associated deglycase)
- TH (tyrosine hydroxylase)
- HRH3 (histamine receptor H3)
- FTMT (ferritin mitochondrial)
- PARP1 (poly(ADP-ribose) polymerase 1)
- PHB1 (prohibitin 1)
- CXCR4 (C-X-C motif chemokine receptor 4)
- CALB1 (calbindin 1)
- CP (ceruloplasmin)
- GLRX2 (glutaredoxin 2)
- SNCA (synuclein alpha)
- TNF (tumor necrosis factor)
- GFRA2 (GDNF family receptor alpha 2)
- OGG1 (8-oxoguanine DNA glycosylase)
- FGFR3 (fibroblast growth factor receptor 3)
- PVALB (parvalbumin)
- FGF2 (fibroblast growth factor 2)
- PRKN (parkin RBR E3 ubiquitin protein ligase)
- SEPTIN4 (septin 4)
- NUCLEOLIN (nucleolin multifunctional protein)
- AGTR2 (angiotensin II receptor type 2)
- ALDH1A1 (aldehyde dehydrogenase 1 family member A1)
- CNR1 (cannabinoid receptor 1)
- GDNF (glial cell derived neurotrophic factor)
- PIK3CA (phosphatidylinositol-4,5-bisphosphate 3-kinase catalytic subunit alpha)
- SLC17A6 (solute carrier family 17 member 6)
